# skeletal muscle fiber adaptation

Organism: Mus musculus
Source: Gene Ontology annotations
Aspect: biological process
Evidence codes: IBA biological aspect of ancestor; IDA direct assay; IMP mutant phenotype

Any process in which the skeletal muscle fibers change their phenotypic profiles in response to altered functional demands and a variety of signals. Muscle fibers are formed by the maturation of myotubes. They can be classed as slow, intermediate/fast or fast.

Genes annotated directly (4):
- Myod1 (myogenic differentiation 1): acts upstream of or within, IMP (occurs in myotube) PMID:19319192
- Myoz2 (myozenin 2): involved in, IDA (occurs in soleus muscle) PMID:15543153; IBA
- Myoz3 (myozenin 3): involved in, IBA
- Myoz1 (myozenin 1): acts upstream of or within positive effect, IMP PMID:18846255 | involved in, IBA

Identifier: GO:0043503
Synonyms: skeletal muscle fibre plasticity; skeletal myofiber plasticity; skeletal myofibre plasticity
Parent terms: is a cellular response to stimulus; part of skeletal muscle adaptation
